# snRNA 3'-end processing

Organism: Homo sapiens
Source: Harmonizome dataset GO Biological Process Annotations 2025
Set type: biological process
Association: gene-biological process associations from curated gene annotations
Measurement: association by literature curation

Any process involved in forming the mature 3' end of an snRNA molecule. (Gene Ontology, GO_0034472)

Genes (22):
EXOSC2, EXOSC3, EXOSC4, EXOSC5, EXOSC6, EXOSC7, EXOSC8, EXOSC9, INTS1, INTS12, INTS14, INTS2, INTS5, INTS6, INTS6L, INTS7, INTS8, INTS9, SAGE1, TOE1, TUT1, USB1

Link: http://amigo.geneontology.org/amigo/term/GO:0034472
